Compound: PD233960
Species: Homo sapiens
Database: Probes & Drugs

Targets (4):
- LMNA (lamin A/C): biochemical pActivity 4.75
- RORC (RAR related orphan receptor C): biochemical pActivity 4.5
- GAA (alpha glucosidase): biochemical pActivity 4.25
- HTT (huntingtin): biochemical pActivity 4.8
